wound healing involved in inflammatory response
Mus musculus, Gene Ontology annotations

The series of events that restore integrity to damaged tissue that contribute to an inflammatory response.

Identifier: GO:0002246
Parent terms: is a wound healing; part of inflammatory response to wounding
Child terms with annotated genes: connective tissue replacement involved in inflammatory response wound healing (10)
Aspect: biological process
Evidence codes: IDA direct assay; IEA electronic annotation; IMP mutant phenotype; ISO sequence orthology; NAS non-traceable author statement

Genes annotated directly (6):
- Cd83 (CD83 antigen): acts upstream of or within, IMP PMID:36875129
- Tlr4 (toll-like receptor 4): involved in, IMP (occurs in carotid artery segment; occurs in vascular associated smooth muscle cell) PMID:21880694
- Hmox1 (heme oxygenase 1): involved in, IEA; ISO
- Ccr2 (C-C motif chemokine receptor 2): involved in, NAS PMID:20234092
- Pparg (peroxisome proliferator activated receptor gamma): acts upstream of or within negative effect, IDA (occurs in carotid artery segment; occurs in vascular associated smooth muscle cell) PMID:21880694
- Cd44 (CD44 antigen): acts upstream of or within, IMP PMID:11935029

Further genes annotated to more specific terms (10):
- Abcg2 (ATP binding cassette subfamily G member 2 (Junior blood group))
- Ccdc92 (coiled-coil domain containing 92)
- Clec10a (C-type lectin domain family 10, member A)
- Cytl1 (cytokine-like 1)
- F2r (coagulation factor II thrombin receptor)
- Filip1l (filamin A interacting protein 1-like)
- Hif1a (hypoxia inducible factor 1, alpha subunit)
- Il1a (interleukin 1 alpha)
- Lrrc25 (leucine rich repeat containing 25)
- Timp1 (tissue inhibitor of metalloproteinase 1)
